# sensory organ morphogenesis

Organism: Bos taurus
Source: Gene Ontology annotations
Aspect: biological process
Evidence codes: IEA electronic annotation

Morphogenesis of a sensory organ. A sensory organ is defined as a tissue or set of tissues that work together to receive and transmit signals from external or internal stimuli. Morphogenesis is the process in which anatomical structures are generated and organized. Organs are commonly observed as visibly distinct structures, but may also exist as loosely associated clusters of cells that work together to perform a specific function or functions.

Genes annotated directly (2):
- MYO7A (myosin VIIA): involved in, IEA
- JAG1 (jagged canonical Notch ligand 1): involved in, IEA

Further genes annotated to more specific terms (81):
MYO6, COL5A2, TH, PROX1, STRA6, EPHB2, EFEMP1, SOX11, THY1, TFAP2A, MFAP5, NECTIN3, NECTIN1, LRIG3, PTPRM, PROM1, CRB1, EDNRA, TSPAN12, PHACTR4, DLL1, COL5A1, ATF4, RS1, FOXL2,
NEUROG1, TBX2, TENM3, PITX3, OSR2, TIFAB, SOX12, PRKRA, SDK2, CHD7, MEGF11, CYP26B1, PROX2, SAMD7, KCNQ1, FOXE3, WDPCP, RORB, HDAC1, LCTL, STAT3, INTU, SPARC, FBN2, FOXF2,
OTOP1, TWIST1, HIPK2, TPRN, NRL, SIX1, CALB1, TDRD7, RP1, MYO3B, PLS1, LRIG1, SIX3, OSR1, NIPBL, SLC44A4, TMIE, CRB2, HOXA1, SOD1, ATP6V1B1, SOBP, MFAP2, C5H12orf57, ZHX2,
PTF1A, WHRN, SIX4, LRP5, FZD5, DZANK1

Identifier: GO:0090596
Parent terms: is a animal organ morphogenesis; part of sensory organ development
Child terms with annotated genes: ear morphogenesis (29); nose morphogenesis (1); tongue morphogenesis (6); eye morphogenesis (49)
